Organism: Drosophila melanogaster
Source: TFLink, small- and large-scale evidence

Targets (3):
- Or98a (Odorant receptor 98a)
- Or67c (Odorant receptor 67c)
- Or7a (Odorant receptor 7a)

Transcription factor: Xbp1 (X box binding protein-1)
